Gene set: abnormal brown adipose tissue amount
Species: Mus musculus (genes given as human orthologs)
Database: Harmonizome dataset MPO Gene-Phenotype Associations
Description: anomaly in the thermogenic form of adipose tissue that is composed of brown adipocytes (Mammalian Phenotype Ontology, MP_0001778)
Link: http://www.informatics.jax.org/searches/Phat.cgi?id=MP:0001778
Set type: phenotype
Association: gene-phenotype associations from phenotyping studies of knockout mice
Measurement: association by various assays depending on phenotype

Genes (77):
ACOT11, ACTA1, ADAM12, ADIPOR1, ADIPOR2, AGPAT2, AKT2, AMER1, ANKRD26, APOE, ARID5B, ASIP, BBS1, BRS3, BSCL2, C3, CACNA1S, CAMKK2, CAV1, CBL, CDKN1A, CDKN1B, CEBPA, CIDEA, CSHL1,
DOCK7, DOK1, FABP3, FGF21, FOXC2, G0S2, GCGR, GNAS, GPD2, GPR68, GRM1, HDC, HRH1, HTR2C, ITPRID2, KDM3A, KL, LCLAT1, LEP, LEPR, LGALS12, LIPA, LIPE, LPIN1, MARK2,
MARK3, MLXIPL, MRAP2, MYOG, NCOA3, NIPBL, NOS3, NPY6RP, NR2C2, OPA3, PDS5A, PDS5B, PLIN1, PNN, PNPLA2, POU3F2, PPARG, PRKG1, PRLH, RYR1, SERTAD2, SIK3, SIM1, SRA1, STAG1,
UCP1, ZDHHC13
